PLA2G2D (Homo sapiens): relations recorded in curated interaction databases

PLA2G2D interacts with ADRB2 (BioGRID) [PMID 24561123]; AMD1 (BioGRID) [PMID 33961781]; CAMK1 (BioGRID) [PMID 33961781]; COL6A1 (BioGRID) [PMID 33961781]; CUL4A (BioGRID) [PMID 33961781]; DCAF6 (BioGRID) [PMID 33961781]; DCAF8 (BioGRID) [PMID 33961781]; GATD1 (BioGRID) [PMID 33961781]; HECTD3 (BioGRID) [PMID 33961781]; HEXA (BioGRID) [PMID 33961781]; HNF4A (BIND) [PMID 14988562]; LONP1 (BioGRID) [PMID 33961781]; MMADHC (BioGRID) [PMID 33961781]; NDUFA2 (BioGRID) [PMID 33961781]; NMB (BioGRID) [PMID 33961781]; NUCB1 (BioGRID) [PMID 33961781]; NUCB2 (BioGRID) [PMID 33961781]; PPM1A (BioGRID) [PMID 33961781]; PRKAB1 (BioGRID) [PMID 33961781]; TTC19 (BioGRID) [PMID 33961781]; ZZEF1 (BioGRID) [PMID 33961781].